Organism: Mus musculus
Source: Mouse Genome Informatics, Mammalian Phenotype annotations of single-gene genotypes

Genes whose perturbation gives this phenotype (1):
- Mrtfb (myocardin related transcription factor B): Mrtfb<tm1.1Msp>/Mrtfb<tm1.1Msp> PMID:22899851

Phenotype: dilated third pharyngeal arch artery
stretched or widened aperture of the luminal space of the third pharyngeal arch artery
Identifier: MP:0030338
Synonyms: 3rd PAA dilation; 3rd pharyngeal arch artery dilation; dilated third aortic arch artery; dilated third branchial arch artery; dilated third PAA; dilation of the 3rd pharyngeal arch artery
Parent terms: is a abnormal third pharyngeal arch artery morphology; is a dilated pharyngeal arch artery
